# FLI1 (Fli-1 proto-oncogene, ETS transcription factor)

Organism: Homo sapiens
Source: ChEA3, GTEx co-expression library
Content: the 300 genes whose expression follows the factor's most closely across GTEx samples

Co-expressed genes (299):
CARD8 GIMAP1 GIMAP4 GIMAP6 MFNG GIMAP7 PSMB8-AS1 GIMAP5 FES GIMAP2 SH2D3C GIMAP8 CASP10 ICAM2 IL10RA HLA-F PLEKHO2 ST8SIA4 PARVG ARHGAP4 IFNAR2 MIR3667HG IKZF1 SIPA1 GAB3
MPEG1 ARHGAP25 INPP5D GNAI2 PLCB2 ARHGEF1 ETS1 FGD2 IFNGR1 CARD8-AS1 IL27RA HLA-E THEMIS2 NLRC5 MLKL GMFG DDX60L AIF1 DOCK8 PIK3R5 STK17B MS4A6A IRAK3 PTPRC UNC93B1
RNF166 SP140L ARPC1B B2M HCLS1 AKNA SDCBP SH2B3 PIK3CD ABI3 BTN3A3 CYBA SASH3 CD4 LCP2 GPR65 BTN3A2 CD33 SP110 FERMT3 NRROS ARHGAP45 CD84 LAIR1 CARD16
LYN UNC13D CYBB JAK3 ARHGAP30 CD53 CASP1 GRAP ATG16L2 LAPTM5 USF1 RENBP LILRB2 CASP8 KLHL6 PSTPIP2 CD37 VAV1 TRAF3IP3 PTPN6 HLA-B ANXA2R SLC15A3 CLEC7A TLR4
ARAP1 GMIP WIPF1 TRIM22 GVINP1 CR1 SCARF1 DOCK2 STX11 BTN3A1 ADAP2 CYBC1 CCND3 TMC6 NLRC3 HLA-A ARHGAP9 IRF2 TMC8 STK10 CMTM7 TBC1D10C FCGR3A DENND3 RCSD1
ACAP1 BTK RASAL3 RGS19 APBB1IP TBXAS1 SP100 FKBP15 LIMD2 RASGRP2 ITGAL CALHM6 TRPV2 ADPGK ITGB2-AS1 HLA-DMA TYK2 CTSS DOK1 ITGAX SNX20 PSMB9 CSF2RB HCP5 BIN2
SLA PATL2 TFEC ELF4 FMNL1 TMEM106A TMEM273 CORO1A PIK3CG AOAH MS4A7 LY86 ZNF792 MSL3 CD1D UCP2 CORO7 CYTH4 FCGR2B ADA2 CERKL COTL1 LILRB1 TLR6 LRRC25
MAP3K3 DENND1C CDC42SE1 RESF1 NCKAP1L CARD9 PARP8 SYK FYB1 SENCR ARHGDIB LY96 IFITM1 ADGRE2 ARAP3 PSMB8 GRK2 CD52 PGS1 CCR5 CCR1 CXorf38 MYD88 RIN3 HLA-C
HLA-DMB CGAS IL12RB1 MX2 GPSM3 PSTPIP1 MICB ALOX5 ISG20 ITGB2 RNASET2 FGR IL18R1 CABP4 FGD3 ARHGAP15 ERICH1 CRLF3 RNF149 GPR171 DOK3 STK4 PPM1F WAS SIGLEC10
CD300LF ITGAM PPP1R18 MCTP2 DCP2 RILPL2 ARPC5 USP15 LTB LILRA1 GSDMD MAN2B1 TAGAP RNASE6 IL10RB PRKCH TCIRG1 LINC00528 TNFSF8 NPL IL17RA FXYD5 RAB8B CCRL2 PLCG2
VASP TXK HLA-DPB1 FCGRT HLA-DOB LITAF APOBEC3D CD68 EVI2B PTPRE NMI GPR132 RASSF1 ROBO4 SAMD9L RIPOR2 CD180 GRAP2 SAMSN1 MSN TYROBP NUMB TRIM21 C5AR2 NCF4
ADAM8 PPM1M RIPK3 APOL3 PTPN22 LAT2 LILRA6 LST1 C1orf162 MYO1F ADGRE5 TRIM25 GAPT CNR2 IRAK4 CCR2 NADK RAC2 MCUB GRK6 MARCHF1 LINC00861 RGS18 RHOH
